Organism: Homo sapiens
Source: GenCC gene-disease validity submissions

Genes (3):
- RTEL1 (regulator of telomere elongation helicase 1): definitive (semidominant, Natera)
- RPA1 (replication protein A1): limited (autosomal dominant, ClinGen) PMID:16973897 PMID:34767620
- DKC1 (dyskerin pseudouridine synthase 1): definitive (x-linked recessive, Natera)

Disease: dyskeratosis congenita and related telomere biology disorder
Identifier: MONDO:0800467
